Organism: Caenorhabditis elegans
Source: WormEnrichr library GO Biological Process AutoRIF Predicted zscore
Set type: genes predicted for the term from their co-expression with genes already linked to it

Genes (200):
aat-5 abt-2 abts-3 ace-2 adah-1 aexr-3 aldo-1 ampd-1 amt-3 avr-15 bar-1 C26D10.6 C34F6.10 C44H9.5 cab-1 cah-3 camt-1 catp-7 cdka-1 ceh-18 cest-26 cha-1 ckr-2 clh-2 clp-4
crim-1 daf-5 del-9 dgk-1 dgk-5 DH11.5 dkf-2 dlk-1 dmsr-1 dmsr-8 dop-1 dop-2 dop-5 dyn-1 eat-4 egl-10 egl-2 egl-21 egl-8 exp-2 F19C6.3 F20D6.8 F21D12.3 F28C1.3 F32B5.6
F32B5.7 F35B12.10 F37A8.5 F46G10.2 F54G2.1 fbxa-24 fbxl-1 frpr-5 gar-2 gbb-1 gbb-2 gcy-28 gem-1 glb-24 glb-25 glt-4 gpa-3 gpa-7 gpcp-1 H10E21.5 hda-4 hif-1 hir-1 hlh-11 ida-1
igeg-1 ilcr-1 ipla-7 itx-1 jun-1 K03A11.5 K05F1.6 K09E9.4 kcc-2 kcnl-1 kcnl-2 kin-1 kin-2 kin-29 klf-1 klp-4 klu-2 kvs-3 lec-3 lev-10 lfe-2 lgc-39 lgc-50 lgc-56 lim-9
lin-14 lin-18 madf-9 marc-5 mbl-1 mca-3 mef-2 mfsd-6 mgl-2 mgl-3 mpz-1 mrp-1 msi-1 nca-2 ncr-1 ncs-2 ncx-2 ncx-4 nep-11 nep-2 nep-21 nep-26 nhr-45 nhr-88 nlp-13
nlp-14 nlp-8 npr-28 nrsn-1 nrx-1 nssp-70 olrn-1 pde-1 pde-3 pde-4 pde-6 pdfr-1 pept-3 pes-7 pitp-1 plc-1 prhg-1 prk-1 ptl-1 pxl-1 qui-1 R02F11.2 rbf-1 rege-1 rimb-1
rpy-1 rskn-2 saeg-1 sbt-1 scd-2 seb-3 shl-1 sipa-1 slo-2 sma-10 snf-3 T01E8.1 T07F12.4 T12A7.2 T19D12.6 T28D6.5 tax-6 tmc-1 tom-1 tpa-1 tpra-1 tps-1 trk-1 trp-2 twk-2
tyra-3 unc-10 unc-103 unc-104 unc-13 unc-14 unc-18 unc-2 unc-43 unc-49 unc-64 unc-79 unc-80 unc-9 unk-1 vhp-1 W05F2.7 xbx-5 Y105C5A.15 Y15E3A.4 Y70G10A.3 ZC581.9 ZK121.2 ZK131.11 ZK470.2

Gene set: cation transport (GO:0006812)
